Organism: Homo sapiens
Source: Enrichr library Rummagene transcription factors
Set type: gene sets mined from supplementary tables of open-access papers
Resource: https://rummagene.com/

Genes (24):
POLA2 PLXNB1 ITGA7 NDC80 NCOA4 PSMB8 BPNT1 SERPINC1 NUP107 PTPN6 HSPB8 IRF4 ADAM23 TIMM50 TCHH SAT1 ITIH4 FZD5 ACKR3 HSPD1 FDFT1 SPHK2 PIK3R5 H2AZ1

Gene set: PMC8724844-bt-30-1-98-supple2.xlsx-Hallmark pathways-TSC22D1 TSC22D1
Study: PMC8724844
